microRNA set: TRIO
Species: Homo sapiens
Database: miEAA, miRTarBase mature

microRNAs (7):
hsa-let-7a-5p hsa-miR-155-5p hsa-miR-30a-5p hsa-miR-32-5p hsa-miR-92a-3p hsa-miR-92b-3p hsa-miR-93-3p
